Organism: Homo sapiens
Source: Enrichr library Rare Diseases AutoRIF ARCHS4 Predictions
Set type: genes associated with a disease
Resource: https://amp.pharm.mssm.edu/geneshot/

Genes (200):
LAMB2, TSPAN9, NDST1, DYNC1H1, IRF6, APP, PCDH1, GPC1, ZC3H7B, ZDHHC5, SACK1H, RHBDF1, INTS1, SLC39A14, SYNPO, ARHGEF17, ARHGEF16, ATP2A2, CD151, DLST, KLC2, PLXNA1, HUWE1, TRIO, ACTN1,
MYOF, CTNND1, TEAD3, PIP5K1C, RAI1, FAM168B, CARM1, GNA11, SKI, LRRC59, SLC7A1, PRR12, GTF3C1, ARF3, RP11-958N24.1, PARVA, GPR107, EXT1, NPTN, NIBAN2, SCRIB, EPS8L2, SMG5, MINK1, NACC1,
LAD1, ZFYVE9, SCAF1, ACTN4, AFF4, MEGF8, EPN1, GBF1, AGRN, YWHAG, CLPTM1, SMTN, AP3D1, ICMT, GIPC1, PKP4, PTPRK, LAMC1, ANKRD52, ITGA3, CSRP1, MICALL1, SLC12A4, MAPKBP1, BAIAP2L1,
ZNF768, RANGAP1, MYO1C, YAP1, NFIC, ZBTB47, SNX33, NFE2L1, CTNNA1, TAOK2, LAMA5, TJP1, TOM1L2, HDLBP, RAD23B, SLC41A1, ITGB5, SLC9A1, SETD7, LAMB1, SPTBN1, OSMR, LIMA1, NOMO1, ARHGAP23,
TMEM184B, PKP3, PTPN14, SLC4A2, FBXL19, NHSL3, SPTBN2, JUP, SHB, PTPRF, GNG12, SH3PXD2A, OSBP, CCDC85C, PLXNB2, PLCD3, BCAR1, TEAD1, DVL1, TMEM63B, HR, DAB2IP, LRP5, ARHGAP35, HYOU1,
THSD4, RAB11FIP5, PRRC2B, SH2D4A, NECTIN1, KIF13A, SAMD4B, EIF4G1, ATN1, KIFC3, FRMD6, OTUD7B, IRS1, ABL1, CNOT12, PTPN11, SACK1G, CDC42BPB, TINAGL1, MFN2, P4HB, TJP2, CRIM1, INF2, DSP,
CLUH, LARP1, ITGB1, KIF1C, CMTM4, PRRC2A, SERINC2, EPHA2, TEF, MTCL2, DKK3, UBE3C, DAG1, CDC42EP1, AKT1S1, BCL9L, RRBP1, MPRIP, MGAT4B, NCKAP1, SUPT6H, SLC20A2, SLC39A7, LSR, SPTAN1,
GANAB, CTIF, CLIC4, EPHB4, STK24, SHC1, ERF, NOP9, CEP170B, COBL, SEC61A1, MICAL3, ITPR3, BCL2L2, FLNB, NPLOC4, KIRREL1, GCN1, MAP4, ZHX3, UBR4, PKD1, ARHGEF12, MTCL1, NCOR2

Gene list: Ochoa syndrome
